Organism: Homo sapiens
Source: miEAA, miRWalk GO mature

microRNAs (11):
hsa-miR-192-5p hsa-miR-320a-3p hsa-miR-34a-5p hsa-miR-27a-3p hsa-miR-155-5p hsa-miR-365a-3p hsa-miR-215-5p hsa-miR-132-3p hsa-miR-16-5p hsa-miR-484 hsa-miR-197-3p

microRNA set: GO0006021 inositol biosynthetic process
